Organism: Homo sapiens
Source: DisGeNET, all sources
Class: Neoplastic Process

Score below 0.1, mostly text-mined (9):
- CDKN2A (cyclin dependent kinase inhibitor 2A)
- EGFR (epidermal growth factor receptor)
- IDH2 (isocitrate dehydrogenase (NADP(+)) 2)
- PIK3CA (phosphatidylinositol-4,5-bisphosphate 3-kinase catalytic subunit alpha)
- PTEN (phosphatase and tensin homolog)
- SMARCB1 (SWI/SNF related BAF chromatin remodeling complex subunit B1)
- TP53 (tumor protein p53)
- FBXW7 (F-box and WD repeat domain containing 7)
- LOC108004545

Disease: Squamous cell carcinoma of nasopharynx
UMLS: C0279698
